positive regulation of corticotropin secretion
Homo sapiens, Gene Ontology annotations

Any process that activates or increases the frequency, rate or extent of the regulated release of corticotropin hormone from a cell.

Identifier: GO:0051461
Synonyms: positive regulation of ACTH secretion; positive regulation of adrenocorticotropic hormone secretion; positive regulation of adrenocorticotropin secretion; positive regulation of adrenotropic hormone secretion; positive regulation of adrenotropin secretion; positive regulation of corticotropic hormone secretion
Parent terms: is a positive regulation of multicellular organismal process; is a regulation of corticotropin secretion; is a positive regulation of peptide hormone secretion
Regulates: positively regulates corticotropin secretion
Aspect: biological process
Evidence codes: IBA biological aspect of ancestor; IDA direct assay; IEA electronic annotation; IGI genetic interaction; ISS sequence or structural similarity

Genes annotated directly (7):
- ECRG4 (ECRG4 augurin precursor): involved in, IGI with UniProtKB:D4A540-PRO_0000415564 (occurs in blood plasma) PMID:20233222
- UCN (urocortin): involved in, IDA PMID:11329063; IBA; IEA
- CRHR2 (corticotropin releasing hormone receptor 2): involved in, ISS
- CRH (corticotropin releasing hormone): involved in, IDA PMID:11329063; IBA; IEA
- CRHR1 (corticotropin releasing hormone receptor 1): involved in, ISS; IEA
- GHRL (ghrelin and obestatin prepropeptide): involved in, IDA PMID:12566947
- RAB8B (RAB8B, member RAS oncogene family): involved in, IEA
